Human betaherpesvirus 5 membrane glycoprotein UL7 (gene: UL7)
Homo sapiens, Enrichr library Virus-Host PPI P-HIPSTer 2020

Set type: human proteins that interact, or are predicted to interact, with a virus or viral protein
Resource: http://phipster.org/

Genes (117):
ADRB2, ALPK2, ALPK3, ARHGEF4, ARRB2, B2M, BAG3, BCAM, BRCA1, BTN3A2, BTNL10P, CADM2, CADM3, CD200R1, CD200R1L, CD226, CD300LD, CD7, CD79B, CD83, CD8A, CEACAM16, CEACAM19, CEACAM4, CLMP,
CNTN6, CRLF2, CRTAM, CTLA4, CUL3, DHX9, DSCAM, DSCAML1, EGFR, ELAVL1, EP300, EZR, FCAMR, FCRLA, FGFR1, FN1, GPA33, GRB2, HAPLN2, HEPACAM, HHLA2, HMCN1, HMCN2, ICOS, IGSF8,
IGSF9, IL1RAPL1, ITGA4, IZUMO1, KAZALD1, KIR3DS1, LILRB1, LILRB2, LY6G6F, MOG, MPZ, MPZL3, MSN, MXRA8, MYBPC1, MYBPC2, MYBPC3, MYLK, MYOM1, NCR2, NECTIN1, NPM1, NTRK1, OPCML, PDGFRB,
PDGFRL, PFAS, PLXNA3, PSG2, PSMD4, PTPRC, RAD23B, ROR2, SCN2B, SCN4B, SEMA3D, SIGLEC15, SIGLECL1, SIRPB2, SIRPD, SLAMF7, SLAMF9, SMAD3, SQSTM1, SRC, STAT1, STAT3, TIMD4, TP53, TRA,
TRB, TREM2, TREML2, TREML4, TRGV3, TTN, TUBA1A, TUBB, UBC, UBD, VARS1, VCAM1, VSIG1, VSIG4, VSTM2B, VSTM4, VSTM5
